Organism: Rattus norvegicus
Source: miRDB v6.0
Method: targets predicted by MirTarget, scored from 50 to 100; a score above 80 is most likely real

Predicted targets, score 80 to 90 (27):
- Adam10 (ADAM metallopeptidase domain 10)
- Ankib1 (ankyrin repeat and IBR domain containing 1)
- Bhmt (betaine-homocysteine S-methyltransferase)
- Clca1 (chloride channel accessory 1)
- Cldn12 (claudin 12)
- Clock (clock circadian regulator)
- Copg2 (coat protein complex I subunit gamma 2)
- Dhx32 (DEAH-box helicase 32 (putative))
- Elavl4 (ELAV like RNA binding protein 4)
- Fat4 (FAT atypical cadherin 4)
- Foxc1 (forkhead box C1)
- Fshb (follicle stimulating hormone subunit beta)
- Inpp1 (inositol polyphosphate-1-phosphatase)
- Itpka (inositol-trisphosphate 3-kinase A)
- Mesd (mesoderm development LRP chaperone)
- Opn1sw (opsin 1, short wave sensitive)
- Proz (protein Z, vitamin K-dependent plasma glycoprotein)
- Prpf38b (pre-mRNA processing factor 38B)
- Pxdn (peroxidasin)
- Rassf5 (Ras association domain family member 5)
- Slitrk5 (SLIT and NTRK-like family, member 5)
- Sqor (sulfide quinone oxidoreductase)
- Stat1 (signal transducer and activator of transcription 1)
- Tgs1 (trimethylguanosine synthase 1)
- Tmem144 (transmembrane protein 144)
- Virma (vir like m6A methyltransferase associated)
- Wdtc1 (WD and tetratricopeptide repeats 1)

Predicted targets, score 90 to 100 (7):
- Abcg2 (ATP binding cassette subfamily G member 2)
- Gabpa (GA binding protein transcription factor subunit alpha)
- Lyrm7 (LYR motif containing 7)
- Msx2 (msh homeobox 2)
- Naa50 (N(alpha)-acetyltransferase 50, NatE catalytic subunit)
- Prss35 (serine protease 35)
- Rsu1 (Ras suppressor protein 1)

Transcript models since retired from RefSeq, score 80 or more (1):
NM_001106909

microRNA: rno-miR-881-3p
